Organism: Rattus norvegicus
Source: Rat Genome Database disease ontology annotations
Evidence codes: ISO sequence orthology

Genes annotated directly (1):
- Neurod1 (neuronal differentiation 1): ISO from CTD; ISO from ClinVar PMID:10545951 | susceptibility, ISO from OMIM

Disease: maturity-onset diabetes of the young type 6
A maturity-onset diabetes of the young that has material basis in heterozygous mutation in the NEUROD1 gene on chromosome 2q31.
Identifier: DOID:0111104
Synonyms: maturity-onset diabetes of the young, type VI; MODY6; MODY, type 6
Parent terms: is a maturity-onset diabetes of the young
